Organism: Homo sapiens
Source: Gene Ontology annotations
Aspect: molecular function
Evidence codes: IEA electronic annotation

Genes annotated directly (1):
- NTRK1: enables, IEA

GO term: neurotrophin p75 receptor binding
Binding to a neurotrophin p75 receptor.
Identifier: GO:0005166
Parent terms: is a neurotrophin receptor binding
